Organism: Candida dubliniensis CD36
Source: Gene Ontology annotations
Aspect: biological process
Evidence codes: IEA electronic annotation

Genes annotated directly (1):
- CD36_29460 (S-adenosylmethionine-dependent methyltransferase): acts upstream of or within, IEA

Further genes annotated to more specific terms (3):
CD36_34650 CD36_61240 CD36_70150

GO term: protein methylation
The addition of a methyl group to a protein amino acid. A methyl group is derived from methane by the removal of a hydrogen atom.
Identifier: GO:0006479
Synonyms: protein amino acid methylation
Parent terms: is a protein alkylation; is a macromolecule methylation
Child terms with annotated genes: N-terminal protein amino acid methylation (1); C-terminal protein methylation (1); peptidyl-lysine methylation (1)
